# TG(16:1(9Z)/20:2n6/22:5(7Z,10Z,13Z,16Z,19Z))

Organism: Homo sapiens
Source: Harmonizome dataset HMDB Metabolites of Enzymes
Set type: metabolite
Association: protein-metabolite associations by manual literature curation
Measurement: association by literature curation

Genes (34):
PNLIPRP1 LPL MOGAT2 APOA5 LIPC APOB MGLL CEL DGAT2 PLB1 LIPG CPT1A CPT1B APOE SLC27A1 PNPLA4 CPT2 PNPLA3 LIPF CD36 APOA1 MOGAT3 MTTP PNLIPRP2 CES1
DGAT1 APOA4 APOC3 P4HB CETP PNLIP MOGAT1 LIPE LIPA

Link: http://www.hmdb.ca/metabolites/HMDB48806
